Organism: Homo sapiens
Source: Enrichr library Rummagene transcription factors
Set type: gene sets mined from supplementary tables of open-access papers
Resource: https://rummagene.com/

Genes (168):
GFRA2 ZNF804A AKR1B15 TMPRSS15 AKR1B10 HSD17B14 ZNF595 MERTK RXRG ALPI TMEM26 ABCG4 TMEM88 ORAI3 F8A2 PRR19 CPXM2 ITGB3 ARAP2 HOXD11 CNNM2 SLC2A14 ZNF708 SERPINA10 UNC5C
NR1D1 KRTAP10-11 CIDEA ST3GAL6 MAP10 ZNF490 ANKRD44 CIZ1 GLCCI1 ZXDA MAOA CXCL2 RGR GTF2H2C F8A3 GPR153 TMCO6 IMMP1L LRFN5 KRTAP10-8 CES4A BCHE HGF KLF5 SOS1
IFNE SLC30A3 PARD6A CLDN1 ARG2 SDR39U1 STAG3 FGD6 GNG2 GTF2H2 ATAD3A KRTAP10-4 CNTNAP3B UMPS APOBEC3G CELSR2 ZNF728 PROK1 KRTAP10-1 ALPG SIGLEC6 ZNF117 PRSS2 ZNF732 MATK
SLX1A GSTM4 SLC2A3 KRTAP10-6 FXYD1 CD33 RUBCN APOBEC3F APOBEC3B KCNT2 GATA6 MYB PDE8B DAW1 TRUB1 RANBP2 SLCO4A1 RIMKLB SCN1B CYRIA THSD4 CNTNAP3 ZNF716 TMEFF2 ATAD3C
NEK10 CXCL3 CXCL1 COL4A6 SLX1B PRSS3 GPRASP1 ARHGAP4 PTPRR SOX30 KRTAP10-12 CNTNAP3C MT2A PRSS1 MAST4 KRTAP10-2 ST6GALNAC3 ENHO ZNF726 KRTAP10-10 PLA2G4A MIA3 ZNF90 ATP1A3 PRKCE
PRSS3P2 ST8SIA4 CARMIL3 KRTAP10-9 RPS6KL1 SH3BP1 TMEM255A TBC1D8 FOXQ1 ALPP SEMA3B CDK16 ERBIN BSPH1 PLK3 CCDC152 IL21R F8A1 ZNF718 SYDE2 SLITRK4 PRSS35 GTF2H2C_2 KRTAP10-3 ZXDB
CDH10 MT1X KRTAP10-5 S100A9 APOBEC3H TWF1 ECHDC3 FDXACB1 EID3 ATAD3B HOXA11 MKS1 COX11 MMP16 DSC2 APOBEC3D SV2A TRIM47

Gene list: PMC8481886-Table 1.xlsx-A Subsets-Fetal MSC UC MSC MSC
Study: PMC8481886
